positive regulation of protein monoubiquitination (GO:1902527)
Homo sapiens, miEAA, GO Annotations indirect mature

microRNAs (71):
hsa-miR-92a-1-5p hsa-miR-1287-5p hsa-miR-2054 hsa-miR-2467-3p hsa-miR-3120-3p hsa-miR-99a-5p hsa-miR-124-3p hsa-miR-612 hsa-miR-1285-3p hsa-miR-454-3p hsa-miR-3908 hsa-miR-6772-3p hsa-miR-382-5p hsa-miR-100-5p hsa-miR-4448 hsa-miR-653-3p hsa-miR-301a-3p hsa-miR-615-3p hsa-miR-4799-5p hsa-miR-576-5p hsa-miR-3666 hsa-miR-6860 hsa-miR-6884-3p hsa-miR-146a-5p hsa-miR-34a-5p
hsa-miR-519c-3p hsa-miR-1976 hsa-miR-130a-3p hsa-miR-4671-3p hsa-miR-18a-3p hsa-miR-218-5p hsa-miR-181b-5p hsa-miR-495-5p hsa-miR-4803 hsa-miR-3187-5p hsa-miR-365a-3p hsa-miR-192-5p hsa-miR-183-5p hsa-miR-365b-3p hsa-miR-573 hsa-miR-519b-3p hsa-miR-4259 hsa-miR-519a-3p hsa-miR-6727-3p hsa-miR-1247-3p hsa-miR-889-3p hsa-miR-1227-5p hsa-miR-580-5p hsa-miR-4263 hsa-miR-5189-5p
hsa-miR-4795-5p hsa-miR-5690 hsa-miR-4738-3p hsa-miR-4295 hsa-miR-486-3p hsa-miR-193b-3p hsa-miR-26b-5p hsa-miR-4724-5p hsa-miR-301b-3p hsa-miR-4722-3p hsa-miR-204-5p hsa-miR-122-3p hsa-miR-760 hsa-miR-3678-3p hsa-miR-1301-3p hsa-miR-4260 hsa-miR-4268 hsa-miR-148b-5p hsa-miR-130b-3p hsa-miR-6747-3p hsa-miR-3616-5p
